Organism: Mus musculus
Source: Gene Ontology annotations
Aspect: biological process
Evidence codes: IEA electronic annotation; ISO sequence orthology; TAS traceable author statement

Genes annotated directly (3):
- Tapbp (TAP binding protein): involved in, IEA
- Bag6 (BCL2-associated athanogene 6): involved in, TAS PMID:20713601
- Erap1 (endoplasmic reticulum aminopeptidase 1): involved in, IEA; ISO

Further genes annotated to more specific terms (44):
Tapbpl H2-Q6 Ifi30 H2-L H2-T24 Mpeg1 H2-T3 Clec4a1 Azgp1 H2-Q9 Clec4a2 Raet1d Fcer1g Tap2 H60c H60b Ide Raet1a B2m H2-Q7 H2-M10.1 H2-D1 H2-M11 H2-Q8 Tap1
H2-T5 Clec4a3 Lgmn H2-K1 Raet1c Raet1e H2-Q10 Mfsd6 Get3 Calr H2-T23 Fcgr3 Clec4a4 Fcgr1 H2-M1 H2-M2 Pdia3 Raet1b H2-M9

GO term: antigen processing and presentation of peptide antigen via MHC class I
The process in which an antigen-presenting cell expresses a peptide antigen on its cell surface in association with an MHC class I protein complex. Class I here refers to classical class I molecules.
Identifier: GO:0002474
Synonyms: peptide antigen processing and presentation via MHC class I
Parent terms: is a antigen processing and presentation of peptide antigen
Child terms with annotated genes: peptide antigen assembly with MHC class I protein complex (8); antigen processing and presentation of endogenous peptide antigen via MHC class I (31); antigen processing and presentation of exogenous peptide antigen via MHC class I (13)
